microRNA set: TRAK2
Species: Homo sapiens
Database: miEAA, miRTarBase mature

microRNAs (6):
hsa-miR-193b-3p, hsa-miR-19a-3p, hsa-miR-19b-3p, hsa-miR-218-5p, hsa-miR-877-3p, hsa-miR-9-5p
